ZNF558 (zinc finger protein 558)
Homo sapiens, ChEA3 tissue library, other lower GI

Content: genes co-expressed with the factor in samples of this tissue

Co-expressed genes (300):
TIAL1, VHL, DDHD2, HP1BP3, GPBP1, CLK4, TIA1, SS18L1, NCBP3, ZNF224, PRPF39, CEP95, IFT80, SRSF6, SF3B1, DDX17, THOC1, DMTF1, USP33, PAN3, DCAF17, TASOR, ZNF83, ZKSCAN1, UBA3,
DENND6A, CENPI, NSD3, XPO1, NFYA, SFPQ, N4BP2L2, FNBP4, GOLGA8N, MBTD1, CEP43, DHX15, ZBTB1, PTCD3, EFCAB7, FAM111A, GPCPD1, ZBED8, ZNF514, CPSF6, ZNF799, HNRNPU, ZNF146, TBC1D4, RAD17,
FBXO11, CBFB, WSB1, NKTR, MIOS, PHF10, LONRF1, PCMTD1, ZNF37BP, ZFAND5, ZNF700, ZNF780B, ORMDL1, ZC3H7A, BIVM, MYSM1, RBM26, EED, ZNF117, GOLGA6L9, ZNF300, SRSF10, CERT1, YTHDC2, TTC14,
PCMTD2, ODR4, RP11-632K20.7, HAUS3, HECTD2, RPS6KB1, MIS12, C2CD5, PAXBP1, FBXW2, DPY19L3, DPY19L2P1, SMAD4, ZNF84, CGGBP1, KLHL7, ERMARD, CCDC14, ZNF17, ZFP62, ZDHHC17, ZNF436, POGZ, FNBP1L, DPY19L2,
SMARCAD1, SLC25A40, ZNF197, CREBZF, NHLRC2, NUP107, POLI, FAN1, MSANTD2, MSH2, SPIN1, DDX5, RPRD1A, CCNT2, ZNF180, SENP6, FUBP1, SLC25A36, ORC2, ZNF561, MTX3, CNOT6, VPS54, NUP58, TMED8,
MAP4K5, ZFYVE16, MCM8, BMI1, ZRANB2, TMEM184C, NUP50, SS18, GABPA, CASD1, MARCHF7, CMTR2, RBBP4, RASA2, PRKD3, RNF146, ALG13, RBL2, PPM1B, OGT, ZNF107, FAR1, ZNF326, ANGEL2, ZC3H11A,
BCLAF1, MFN1, PUS7, HMGN1, UBXN7, TAS2R20, SMARCA5, CLK1, HACE1, ZNF354C, G2E3, ALG10B, KMT5B, ZMYND11, PAPOLA, FAM76B, WDR35, SNX14, INTS6L, S100PBP, FAM13B, PTAR1, ZNF207, FBXO3, BRAF,
ADAM22, ZMYM2, LUC7L2, SCAF11, FIGNL1, ZNF510, HAUS6, KLHL12, SOCS4, SLC35B3, SUPT7L, TARBP1, ZNF24, RABGGTB, ETAA1, ZNF711, FMR1, APPL1, FAM149B1, UBA5, DCUN1D4, LANCL1, RBAK, NHLRC3, KTN1,
ZNF709, CEP85L, G3BP1, TRAPPC13, PDCD6IP, SACM1L, RCOR3, SYNCRIP, TOP2B, POT1, CAPN7, KDM1B, TAS2R5, ZBTB44, PPM1L, IQCB1, ZNF770, HNRNPK, GOLGA8J, RC3H2, ZNF12, FEZ2, ZNF736, PPP1R8, SRSF1,
ZNF655, ZC3HAV1L, INTS2, ZFP28, RCN2, TRPC1, TMEM123, MRE11, UBA6, CTD-2331H12.5, DCLRE1A, ATOSA, IPO7, PCNX4, USP48, BNIP2, OXR1, DYNC1LI2, INTS8, UBE2Q2, TRIM33, ZNF182, MATR3, ZBTB33, SMC6,
ZNF75D, NPEPPS, TMEM181, ATAD1, AGL, ZNF441, YAP1, RFX3, UBE3A, ELMOD2, ZNF217, ZBTB11, OTUD4, PURB, MASP2, RANBP6, HERC2P9, SPIN3, FKTN, POLR2B, PLEKHA1, SLC35A5, GASK1B, UBN2, IREB2,
ALG6, APPBP2, RBM6, SRP9, TRNT1, SLC30A6, GPR180, GXYLT1, DDX6, ATF2, STXBP3, WDR26, SLC22A16, CCNC, PTBP2, RUFY3, AQR, MIB1, PPIP5K2, FGFR1OP2, CH17-258A22.4, ZNF443, MAP3K7, SP3, ATR
